lateral inhibition
Mus musculus, Gene Ontology annotations

Signaling between cells of equivalent developmental potential that results in these cells adopting different developmental fates. An example is the suppression by cells with a particular fate of the adoption of the same fate by surrounding cells.

Identifier: GO:0046331
Parent terms: is a cell-cell signaling involved in cell fate commitment
Aspect: biological process
Evidence codes: IDA direct assay; IMP mutant phenotype; ISO sequence orthology

Genes annotated directly (3):
- Dll1 (delta like canonical Notch ligand 1): involved in, IDA PMID:18997111; IMP PMID:21915337
- Hes1 (hes family bHLH transcription factor 1): acts upstream of or within, IMP PMID:10804175
- Tm2d3 (TM2 domain containing 3): involved in, ISO
